Organism: Homo sapiens
Source: ChEA3 tissue library, liver
Content: genes co-expressed with the factor in samples of this tissue

Co-expressed genes (300):
CSF3, MEDAG, ANGPTL4, RHCG, INHBA, ADAMTS4, INSL5, TNFAIP6, CEMIP, IER3, RNF19B, HSPG2, DDIT4, STC1, HAS1, LEP, IL6, PI15, GFPT2, NYAP1, CFAP96, IL1A, ACAN, ADM, ADAM12,
ABI3BP, RPL13AP, MMP2, P4HA3, SELE, HILPDA, HSPB2, ENO2, HTRA3, STC2, MCHR1, SERPINE1, PPP1R18, CXCL8, ADPRHL1, SNAI1, TTC4P1, LCN1, FLT1, MRGPRX3, XYLT1, RASD2, PTPN1, DLG4, BCL6B,
ARHGEF19, RELA, IGFBP5, ITGA5, LDHA, RHOQ, RP3-365I19.2, MMP3, CLMP, LIMS4, GNRH1, TGFBI, SYN2, HTR6, MPP2, RP11-314N13.10, NBL1, RIPK2, PRRX1, PPP1R14C, SPOCK1, TRAF3IP2, RHOQP2, SMAD7, NRXN2,
CSF2, ITGA11, FOXC2, BTN2A1, SLC6A6, LOX, ISLR, TFPI2, STAC2, KLF17, FTLP15, CDH13, MRPS31P1, HK2, CXCL3, KDM3A, KLF7, PUDPP1, NMB, RP11-483E23.4, RCN3, VWF, RP11-662I13.1, PDGFB, RNASE9,
BMP6, JMY, CHI3L2, HOXC10, DPYSL4, PMCH, CUL4B, SHOX2, DHX40, SAMD8, RHOJ, VWFP1, FAM219A, NOTCH3, SUSD6, A4GALT, CCN4, YEATS2, CCDC177, CSNK1E, MMRN2, TWIST1, MTHFD1L, SH3PXD2B, SPRY3,
LMCD1, FMNL3, GPR173, KCNK2, ADAMTS7, AMPD3, CA12, DDX50, SBSN, YBX3, TGFB1, RP11-155G14.5, POSTN, FBXO32, CACNB1, BHLHE41, NPR3, ESYT2, PLXND1, MROH9, SHISAL1, IL23A, EN1, AKT3, GAS1,
ITPRIP, SIX2, FBLN7, TIPE3, OSBPL5, GARIN5B, RLF, DNAH10, SOX7, TBC1D3E, OSER1, BCL6, PLEKHG5, DIXDC1, AOC2, SAP30, TNFAIP3, HRH1, ABL1, RASSF8, RALA, PHF21A, CALCRL, SWAP70, KANK3,
POPDC1, POLR3D, BHLHE40, PECAM1, PTGS2, SMG6, AC008694.2, DENND3, RP11-697E2.6, TIMP1, PENK, METRNL, ADGRL4, CPM, JMJD6, LL0XNC01-240C2.1, NUP210P1, PFKFB3, ACVRL1, SPHK1, PMS2CL, DCN, NRIP3, DENND5A, NAV1,
ISM2, SYDE1, RP11-540B6.3, PLPP7, GAB2, HSPB2-C11orf52, PDLIM4, PPFIA4, FN1, TMEM87A, VEGFA, PGM2L1, BGN, NGLY1, POFUT4, TULP3, FOXC1, CERK, CHST11, TMEM255B, RP11-138A23.1, DNAJC18, ARAP3, COPS2, SLC9A5,
ITGA10, SMTN, SULF1, SPRY4, VIM, IGFBP4, LRRC49, PDGFRB, KCMF1, HOXC6, ICAM5, TIE1, COL6A3, RCAN1, GALNT15, N4BP3, IGFBP6, DLX3, HOXA9, KRTAP21-2, PHC2, COL6A2, AFAP1L1, CD93, TIMP4,
TNS1, TEAD4, DOCK6, CDH5, CFAP36, ZEB1, BZW1P2, ITGBL1, HK2P1, HAPLN3, TSHB, STK35, RNMT, SMAD9, POPDC3, HOXA11, KIRREL1, SAMD4B, GNB3, SPOCD1, STK38L, COL4A1, RP11-132M7.2, NKX3-1, MTF1,
SLC16A3, MYO10, NKRF, SEC14L1, CASC3, GPR161, FAP, HOXA5, WSCD1, BARX1, PCDHGA12, AC255361.1, RECQL, MRC2, HOXD10, BOD1, MEX3B, RPGR, STON1, KRT34, MT2A, ALKBH5, MT3, TVP23C-CDRT4, RPSAP52

Transcription factor: LHX6 (LIM homeobox 6)
